Organism: Caenorhabditis elegans
Source: WormBase phenotype annotations

Genes whose perturbation gives this phenotype (8):
- lin-12 (lin-12/Notch intracellular domain): (allele) WBPaper00001423
- bltp-3B (Chorein N-terminal domain-containing protein): (allele) WBPaper00040698
- ehn-2: (allele) WBPaper00001423
- let-4 (Leucine-rich repeat-containing protein let-4): (allele) WBPaper00040698
- egg-6 (Leucine-rich repeat-containing protein egg-6): (allele) WBPaper00040698
- glp-1 (glp-1/Notch intracellular domain): (allele) WBPaper00001423
- lag-2 (Protein lag-2): (allele) WBPaper00001423
- lag-1 (Suppressor of hairless protein homolog): (allele) WBPaper00001423

Further genes annotated to more specific terms (21):
arf-1, arf-5, axl-1, ces-2, dex-1, grp-1, let-23, let-60, let-653, lpr-1, lpr-3, mls-2, mop-25.1, mop-25.3, par-4, pig-1, sos-1, strd-1, unc-116, unc-53, Y73B3A.20

Phenotype: excretory system development variant
Variations in the progression of the excretory system over time, from its formation to the mature structure. The excretory system is required for the elimination of metabolic waste. In C. elegans, the excretory system is comprised of the excretory cell, excretory duct cell and excretory socket cell.
Identifier: WBPhenotype:0000621
Parent terms: is a excretory secretory system development variant
Child terms with annotated genes: excretory cell development variant (6); excretory duct cell development variant (7); excretory socket cell development variant (2); extra excretory cells (9)
